Curated Gene Ontology annotations of one organism
Evidence codes: ISS sequence or structural similarity

extracellular region (cellular component, GO:0005576)
- far-1 (Fatty-acid and retinol-binding protein 1): located in, ISS PMID:12106870

fatty acid binding (molecular function, GO:0005504)
- far-1: enables, ISS PMID:12106870

retinol binding (molecular function, GO:0019841)
- far-1: enables, ISS PMID:12106870

Organism: Onchocerca dukei
